Disease: congenital nystagmus 1
Species: Rattus norvegicus
Database: Rat Genome Database disease ontology annotations
Description: A congenital nystagmus that has material basis in mutation in the FRMD7 gene (FERM domain-containing-7) on chromosome Xq26.
Identifier: DOID:0111790
Synonyms: congenital motor nystagmus; congenital motor nystagmus 1; FRMD7-related condition; FRMD7-RELATED DISORDERS; FRMD7-related infantile nystagmus; NYS1
Parent terms: is a X-linked recessive disease; is a congenital nystagmus
Evidence codes: ISO sequence orthology; ISS sequence or structural similarity

Genes annotated directly (1):
- Frmd7 (FERM domain containing 7): ISO from OMIM; ISO from ClinVar PMID:17013395; ISO from CTD PMID:19892780; 1 more
